Disease: infantile hypercalcemia 2
Species: Homo sapiens
Database: Rat Genome Database disease ontology annotations
Description: A hypercalcemia that has material basis in homozygous or compound heterozygous mutation in the SLC34A1 gene on chromosome 5q35.
Identifier: DOID:0061135
Synonyms: HCINF2; Hypercalcemia, Infantile, 2
Parent terms: is a autosomal recessive disease; is a inherited metabolic disorder; is a Infantile Hypercalcemia
Evidence codes: IAGP association of genotype and phenotype

Genes annotated directly (1):
- SLC34A1 (solute carrier family 34 member 1): IAGP from ClinVar; IAGP from OMIM; IAGP from ClinVar PMID:16199547; 6 more
